Organism: Homo sapiens
Source: Harmonizome dataset CCLE Cell Line Gene Mutation Profiles
Set type: cell line
Association: gene-cell line associations by mutation of gene in cell line
Measurement: gene mutation by hybrid capture sequencing

Genes (103):
ADAM17, ADAM28, ADGRB3, AFDN, AKAP12, ALPK1, ALPK2, ANAPC5, ATR, BIRC5, BRCA2, CARD9, CDK6, CEP43, CFI, CHD1, CLTCL1, CNTN6, CNTRL, COQ8A, CSMD3, CTLA4, CTSL, CYP19A1, DHFR,
DNAH8, DSTYK, EGFR, EPHA5, EPHA6, EPHB6, ETV1, FGFR3, FLI1, FLNB, FSCB, GRIA3, GUCY2C, HNF1A, ILK, KLK7, KMT2C, KSR1, LRP1, LRP1B, LRP2, LRRK2, LTK, MAF, MAML3,
MAP3K1, MAP3K14, MAPKAPK3, MCM4, MFSD2A, MMP2, MN1, MSH3, MYO18B, MYO3B, NCAM1, NCOA3, NIPBL, NLRP1, NPR1, NR1H2, NUP214, OBSCN, PAX5, PDE4DIP, PDGFRA, PEAK1, PIK3C2G, PLCG2, PORCN,
PRKDC, PRKG1, PTPRD, RAPGEF2, RB1, RECQL4, RPS6KL1, SACS, SOX2, SRPK1, STK25, SULF1, TBX22, TCF21, TEK, TENM1, TIE1, TLE1, TMPO, TNN, TP53, TRIP11, TRPS1, TRRAP, TTN,
VAV1, VEGFC, ZFYVE9

Set: CORL88
disease: carcinoma, lung small cell (Cell Line Ontology, CLO_0002594)
